Organism: Homo sapiens
Source: miEAA, miRTarBase mature

microRNAs (13):
hsa-miR-125a-5p, hsa-miR-155-5p, hsa-miR-223-3p, hsa-miR-299-5p, hsa-miR-331-3p, hsa-miR-3978, hsa-miR-4493, hsa-miR-4635, hsa-miR-605-3p, hsa-miR-6126, hsa-miR-6134, hsa-miR-6864-5p, hsa-miR-8083

microRNA set: HAX1
